microRNA set: GTF2E1
Species: Homo sapiens
Database: miEAA, miRTarBase mature

microRNAs (22):
- hsa-miR-31-5p
- hsa-miR-361-5p
- hsa-miR-3910
- hsa-miR-561-3p
- hsa-miR-92b-3p
- hsa-miR-124-3p
- hsa-miR-137-3p
- hsa-miR-3714
- hsa-let-7f-5p
- hsa-miR-367-3p
- hsa-miR-4760-5p
- hsa-miR-550a-3p
- hsa-miR-363-3p
- hsa-miR-8061
- hsa-miR-25-3p
- hsa-miR-548c-3p
- hsa-miR-506-3p
- hsa-miR-200c-5p
- hsa-miR-32-5p
- hsa-miR-221-3p
- hsa-miR-24-3p
- hsa-miR-92a-3p
